# L-dopa decarboxylase activity

Organism: Gallus gallus
Source: Gene Ontology annotations
Aspect: molecular function
Evidence codes: IEA electronic annotation

Catalysis of the reaction: L-dopa + H+ = CO2 + dopamine.

Genes annotated directly (1):
- DDC (dopa decarboxylase): enables, IEA

Identifier: GO:0036468
Synonyms: 4-dihydroxyl-L-phenylalanine decarboxylase activity; DDC activity
Parent terms: is a aromatic-L-amino-acid decarboxylase activity
